Organism: Homo sapiens
Source: ChEA3 tissue library, endocrine glands
Content: genes co-expressed with the factor in samples of this tissue

Co-expressed genes (299):
BLTP1, ARID1B, VPS13D, HECTD4, ZFYVE9, SASH1, SETX, HERC1, SYNE2, DOCK1, DMXL1, USP34, NR3C2, NFIA, CHD6, MYO9A, MYCBP2, LRP1B, HECTD1, ARAP2, RANBP2, RAPH1, FAT4, MED13L, CFLAR,
RALGAPA2, MON2, UTRN, ATXN1, CRYBG3, ALMS1, BCL2, BIRC6, SPEN, RYR2, STARD13, FER, RREB1, RAPGEF2, WDR7, SPG11, LRP2, THADA, ARHGAP31, GLIS3, ZNF804B, MAGI1, ZBTB20, EPHA3, VPS13C,
PLA2R1, RP11-528A10.2, WDR72, RP11-124L9.2, ZNF507, FGD6, UBR3, EPB41L5, SPECC1L, ITPR1, TNRC6B, KIAA1671, SPTLC3, TNS1, LRIG1, NCOR1, SNED1, AKAP13, CLN5, MTR, DNAH7, FBXO15, CPLANE1, ELMO1, BPTF,
PCM1, LIFR, PATJ, B4GALNT2, TRMT9B, RP11-95J11.1, RALGAPA1, PTPRS, KIAA0825, HIPK3, SMAD4, GOLGB1, RP11-320P11.1, HERC2, USP54, AP000857.2, CDON, ERVW-1, SZT2, CREBBP, RP11-73M18.11, SESN3, RP11-848G14.5, MDN1, TEX47,
YBX1P3, WDFY3, SLA, SCUBE3, ZNF471, SHPRH, ELOA3P, TRIM2, ERCC6, GARIN6, NOPCHAP1, SLC5A3, CYP51A1P3, NEBL, RP11-98J23.1, AAK1, MAP3K2, SSR1P1, LCLAT1, BMP8A, KMT2C, AC003989.4, PFKFB2, SLC4A4, SCAF11,
ABLIM1, AFF1, CAPN7, NSD1, AC124312.1, HUWE1, ADGRL2, RP11-220I1.4, AP000769.1, NF1, N4BP2, TRRAP, RP11-632K20.7, TIGD1, ADGRA3, RPL17P17, RPS26P21, DDX10P1, RP11-482L11.1, USP9X, ANKRD30BL, APOL4, RP11-1J11.1, CDK13, TASOR2,
TFCP2L1, SORL1, AXIN2, MYO5C, NRSN1, MPDZ, ZXDC, ZZEF1, BMP8B, KLF13, FBXO42, ACOT11, FYCO1, SLC20A2, PIKFYVE, PTPN13, IGSF9B, RABGAP1L, ADAM32, CCSER1, CABIN1, GLUL, PRDM11, PPP6R3, TIMP3,
SMAD2, WWOX, PTPN4, POLI, DDHD1, DOCK5, GTF2I, DNAH6, CARINH, FCRL5, DNM1P47, ZNF148, HINT2P1, MRTFB, TULP4, ADD3, CCNL2P1, DICER1, PRTG, GLG1, HLA-DPB2, BMPR1A, RBL2, KDM4B, APBB2,
PARP8, AMELX, RPL12P20, SNTB2, STXBP5L, KDM4C, PIK3R4, NR2C2, PREX2, CREB3L2, GTF3C1, TBC1D5, RP11-1007J8.1, STOX2, TASOR, ADGB, SORBS2, EFCAB6, SETD2, GRHL2, BICRAL, UBE2CP1, TNS3, KY, SORT1,
PKHD1L1, FOCAD, GUSBP9, RABGAP1, SMG1P1, RP1-131F15.2, PRSS48, ULK4, CEP192, CTNND1, CNOT1, PRRX1, RP11-476C8.2, PBX1, IRS1, RP11-384A12.1, SYNE1, CAPS2, RP11-12J10.3, HTR1DP1, FRAS1, MARF1, STAT3, IPCEF1, LRBA,
COL4A4, NIPBL, VPS13A, TRAPPC10, ZNF859P, AC006994.1, FGFR2, TMTC2, DOP1A, SLC1A1, RP11-289A15.1, AR, INO80D, PLEKHH1, RP11-73E6.2, CCDC85A, NMNAT1P1, LRP6, LRP8, PARM1, GAPDHP49, NDUFA3P2, CYBRD1, IRS4, DDX17,
RELL1, KLF9, DENND4C, TENM4, AC117947.1, CTD-2553L13.7, RP11-677M14.6, KRT19P2, AHNAK, RP11-106E7.1, RP11-114N19.5, MTND1P21, OXCT2, LTBP2, SACK1B, RP11-317B17.4, EIF4B, HOMER1, RAB11FIP1P1, PBRM1, SBF1, FBXO25, ZNF516, UNC13B

Transcription factor: SETBP1 (SET binding protein 1)
